Human respiratory syncytial virus strain RSS-2: curated Gene Ontology annotations
Source: UniProt-GOA
Evidence codes: ISS sequence or structural similarity

host cell Golgi membrane (cellular component, GO:0044178)
- F (Fusion glycoprotein F0): located in, ISS

host cell plasma membrane (cellular component, GO:0020002)
- F: located in, ISS

virion membrane (cellular component, GO:0055036)
- F: located in, ISS
